Compound: IFENPRODIL
Species: Homo sapiens
Database: Probes & Drugs

Targets (41):
- HTR1A (5-hydroxytryptamine receptor 1A): biochemical pActivity 6.62; cellular pActivity 5.89
- GRIN3A (glutamate ionotropic receptor NMDA type subunit 3A): biochemical pActivity 6.71
- SIGMAR1 (sigma receptor chaperone 1): biochemical pActivity 8.41
- KCNJ5 (potassium inwardly rectifying channel subfamily J member 5): antagonist
- GMNN (geminin DNA replication inhibitor): biochemical pActivity 4.4
- SLC6A3 (solute carrier family 6 member 3): biochemical pActivity 5.92
- SLC6A2 (solute carrier family 6 member 2): biochemical pActivity 5.6
- PMP22 (peripheral myelin protein 22): biochemical pActivity 4.37
- NPSR1 (neuropeptide S receptor 1): biochemical pActivity 5.4
- HTR2A (5-hydroxytryptamine receptor 2A): biochemical pActivity 6.21; cellular pActivity 5.02
- GRIN2C (glutamate ionotropic receptor NMDA type subunit 2C): biochemical pActivity 6.71
- LMNA (lamin A/C): biochemical pActivity 4.45
- TMEM97 (transmembrane protein 97): biochemical pActivity 7.01
- ADRA2B (adrenoceptor alpha 2B): biochemical pActivity 6.36
- DRD3 (dopamine receptor D3): biochemical pActivity 5.92
- HRH1 (histamine receptor H1): biochemical pActivity 6.0
- ADRB1 (adrenoceptor beta 1): biochemical pActivity 4.64
- GAA (alpha glucosidase): biochemical pActivity 4.85
- HTR2B (5-hydroxytryptamine receptor 2B): cellular pActivity 5.64
- GRIN2B (glutamate ionotropic receptor NMDA type subunit 2B): antagonist; biochemical pActivity 7.85; cellular pActivity 7.42
- ADRA1A (adrenoceptor alpha 1A): biochemical pActivity 6.98
- MTOR (mechanistic target of rapamycin kinase): cellular pActivity 4.96
- REP: biochemical pActivity 4.41
- NISCH (nischarin): biochemical pActivity 6.08
- ADRA2A (adrenoceptor alpha 2A): cellular pActivity 5.42
- DRD2 (dopamine receptor D2): biochemical pActivity 5.57
- KCNJ3 (potassium inwardly rectifying channel subfamily J member 3): antagonist
- SLC6A4 (solute carrier family 6 member 4): biochemical pActivity 6.55
- GRIN2D (glutamate ionotropic receptor NMDA type subunit 2D): biochemical pActivity 6.71
- OPRK1 (opioid receptor kappa 1): biochemical pActivity 6.0
- ADRA2C (adrenoceptor alpha 2C): biochemical pActivity 6.05
- ADRA1D (adrenoceptor alpha 1D): biochemical pActivity 6.98
- KCNH2 (potassium voltage-gated channel subfamily H member 2): biochemical pActivity 6.58
- EBP (EBP cholestenol delta-isomerase): biochemical pActivity 7.9
- GRIN1 (glutamate ionotropic receptor NMDA type subunit 1): biochemical pActivity 6.71
- GRIN3B (glutamate ionotropic receptor NMDA type subunit 3B): biochemical pActivity 6.71
- CELA1 (chymotrypsin like elastase 1): inhibitor
- GRIN2A (glutamate ionotropic receptor NMDA type subunit 2A): biochemical pActivity 6.71
- KCNJ6 (potassium inwardly rectifying channel subfamily J member 6): antagonist
- TSPO (translocator protein): biochemical pActivity 9.14
- ADRA1B (adrenoceptor alpha 1B): biochemical pActivity 6.98
